Disease: vulva squamous cell carcinoma
Species: Homo sapiens
Database: Alliance of Genome Resources disease annotations
Description: A vulva carcinoma and has material basis in squamous cells and is located in the epidermis of the vulvar tissue.
Identifier: DOID:2101
Synonyms: squamous cell carcinoma of vulva; vulvar epidermoid carcinoma; vulvar squamous cell carcinoma
Parent terms: is a vulva carcinoma; is a squamous cell carcinoma
Evidence codes: IDA direct assay; IEP expression pattern

Associated genes (4):
- CDC25A (cell division cycle 25A): marker, IEP PMID:20500813
- CDC25B (cell division cycle 25B): marker, IEP PMID:20500813
- CDC25C (cell division cycle 25C): marker, IEP PMID:20500813
- SFN (stratifin): implicated, IDA PMID:11896620
